microRNA set: phosphoprotein phosphatase activity (GO:0004721)
Species: Homo sapiens
Database: miEAA, GO Annotations indirect mature

microRNAs (632):
hsa-miR-153-5p, hsa-miR-7977, hsa-miR-22-3p, hsa-miR-576-5p, hsa-miR-10a-5p, hsa-miR-5584-5p, hsa-miR-1275, hsa-miR-3190-5p, hsa-miR-3151-5p, hsa-miR-29a-3p, hsa-miR-382-5p, hsa-miR-3202, hsa-miR-33a-3p, hsa-miR-512-3p, hsa-miR-3201, hsa-miR-4531, hsa-miR-181c-5p, hsa-miR-520h, hsa-miR-324-5p, hsa-miR-4494, hsa-miR-6779-5p, hsa-miR-4782-3p, hsa-miR-4278, hsa-miR-9-3p, hsa-miR-6870-3p,
hsa-miR-3138, hsa-miR-543, hsa-miR-6720-5p, hsa-miR-6778-3p, hsa-miR-190b-5p, hsa-miR-3179, hsa-miR-603, hsa-miR-892a, hsa-miR-3977, hsa-miR-195-5p, hsa-miR-4712-5p, hsa-miR-548av-3p, hsa-miR-652-5p, hsa-miR-6859-5p, hsa-miR-143-3p, hsa-miR-95-5p, hsa-miR-18a-5p, hsa-miR-6090, hsa-miR-1250-3p, hsa-miR-141-3p, hsa-miR-6796-3p, hsa-miR-6867-5p, hsa-miR-184, hsa-miR-6721-5p, hsa-miR-553,
hsa-miR-6088, hsa-miR-367-5p, hsa-miR-106a-5p, hsa-miR-194-5p, hsa-miR-3658, hsa-miR-148a-3p, hsa-miR-4311, hsa-miR-93-5p, hsa-miR-301a-3p, hsa-miR-4732-3p, hsa-miR-3677-5p, hsa-miR-518e-5p, hsa-miR-6731-5p, hsa-miR-4524b-5p, hsa-miR-671-5p, hsa-miR-6804-5p, hsa-miR-425-5p, hsa-miR-548ae-3p, hsa-miR-612, hsa-miR-6785-5p, hsa-miR-197-3p, hsa-miR-4804-5p, hsa-miR-331-3p, hsa-miR-218-2-3p, hsa-miR-6870-5p,
hsa-miR-20a-5p, hsa-miR-155-5p, hsa-miR-335-3p, hsa-miR-744-3p, hsa-miR-4653-3p, hsa-miR-217-5p, hsa-miR-16-2-3p, hsa-miR-6127, hsa-miR-130a-5p, hsa-miR-340-3p, hsa-miR-523-5p, hsa-miR-505-5p, hsa-miR-4324, hsa-miR-3934-5p, hsa-miR-4716-3p, hsa-miR-3120-3p, hsa-miR-1976, hsa-miR-204-5p, hsa-miR-153-3p, hsa-miR-4763-3p, hsa-miR-487a-3p, hsa-miR-6726-5p, hsa-let-7c-5p, hsa-miR-6895-3p, hsa-miR-296-3p,
hsa-miR-590-3p, hsa-miR-6864-5p, hsa-miR-4480, hsa-miR-642b-3p, hsa-miR-4463, hsa-miR-6876-5p, hsa-miR-326, hsa-miR-668-5p, hsa-miR-6079, hsa-miR-216b-3p, hsa-miR-7158-3p, hsa-miR-548aj-3p, hsa-miR-1257, hsa-miR-548z, hsa-miR-6740-3p, hsa-miR-492, hsa-miR-200c-5p, hsa-miR-8485, hsa-miR-4756-5p, hsa-miR-424-5p, hsa-miR-375-3p, hsa-miR-7-2-3p, hsa-miR-7111-5p, hsa-miR-758-5p, hsa-miR-4728-5p,
hsa-miR-510-3p, hsa-miR-1909-3p, hsa-miR-3197, hsa-miR-4430, hsa-miR-130b-3p, hsa-miR-520c-5p, hsa-miR-4295, hsa-miR-128-3p, hsa-miR-7703, hsa-miR-6727-3p, hsa-miR-526b-5p, hsa-miR-4797-5p, hsa-miR-466, hsa-miR-6510-5p, hsa-miR-6784-5p, hsa-miR-942-5p, hsa-miR-548aa, hsa-miR-513a-5p, hsa-miR-4421, hsa-miR-194-3p, hsa-miR-3148, hsa-miR-23b-3p, hsa-miR-7853-5p, hsa-miR-513c-5p, hsa-miR-5693,
hsa-miR-4251, hsa-miR-744-5p, hsa-miR-196a-3p, hsa-miR-6791-3p, hsa-miR-26a-2-3p, hsa-miR-377-3p, hsa-miR-5698, hsa-miR-4710, hsa-miR-6873-5p, hsa-miR-3152-3p, hsa-miR-6130, hsa-miR-6832-3p, hsa-miR-6818-3p, hsa-miR-5699-3p, hsa-miR-339-5p, hsa-miR-4505, hsa-miR-200a-3p, hsa-miR-3150a-3p, hsa-miR-877-3p, hsa-miR-670-5p, hsa-miR-6851-5p, hsa-miR-6780b-5p, hsa-miR-4766-3p, hsa-miR-518d-5p, hsa-miR-10b-5p,
hsa-miR-6770-5p, hsa-miR-1184, hsa-miR-1285-3p, hsa-miR-106b-3p, hsa-miR-96-3p, hsa-miR-1281, hsa-miR-4684-5p, hsa-miR-5001-5p, hsa-miR-504-3p, hsa-miR-3689c, hsa-miR-155-3p, hsa-miR-1343-5p, hsa-miR-548g-3p, hsa-miR-376a-5p, hsa-miR-3928-3p, hsa-miR-7161-5p, hsa-miR-34a-3p, hsa-miR-150-5p, hsa-miR-335-5p, hsa-miR-6765-5p, hsa-miR-3907, hsa-miR-3689a-3p, hsa-miR-18b-3p, hsa-miR-4659b-3p, hsa-miR-183-5p,
hsa-miR-4516, hsa-miR-510-5p, hsa-miR-4739, hsa-miR-129-5p, hsa-miR-3671, hsa-miR-4510, hsa-miR-548e-5p, hsa-miR-4744, hsa-miR-4649-3p, hsa-miR-548d-3p, hsa-miR-29a-5p, hsa-miR-4768-3p, hsa-miR-607, hsa-miR-6860, hsa-miR-15a-5p, hsa-miR-222-3p, hsa-miR-873-5p, hsa-miR-3654, hsa-miR-6821-3p, hsa-miR-889-5p, hsa-miR-518f-5p, hsa-miR-4524a-5p, hsa-miR-4761-3p, hsa-miR-3918, hsa-miR-6754-5p,
hsa-miR-188-5p, hsa-miR-3120-5p, hsa-miR-4308, hsa-miR-3121-3p, hsa-miR-890, hsa-miR-548t-3p, hsa-miR-6763-5p, hsa-miR-548x-3p, hsa-miR-6788-5p, hsa-miR-218-5p, hsa-miR-3650, hsa-miR-3652, hsa-miR-503-5p, hsa-miR-454-3p, hsa-miR-544b, hsa-miR-140-3p, hsa-miR-3672, hsa-miR-539-5p, hsa-miR-3916, hsa-miR-200b-3p, hsa-miR-6760-5p, hsa-miR-1827, hsa-miR-548c-3p, hsa-miR-5787, hsa-miR-544a,
hsa-miR-4434, hsa-let-7d-5p, hsa-miR-7706, hsa-miR-4735-3p, hsa-miR-4709-3p, hsa-miR-4780, hsa-miR-518c-3p, hsa-miR-5694, hsa-miR-4524a-3p, hsa-miR-3065-3p, hsa-miR-1231, hsa-miR-520g-3p, hsa-miR-494-5p, hsa-miR-383-5p, hsa-miR-3689d, hsa-miR-4722-3p, hsa-miR-4489, hsa-miR-6838-5p, hsa-miR-6743-3p, hsa-miR-887-5p, hsa-miR-764, hsa-miR-92a-3p, hsa-miR-193b-3p, hsa-miR-626, hsa-miR-4789-3p,
hsa-miR-6806-3p, hsa-miR-8076, hsa-miR-449a, hsa-miR-520d-5p, hsa-miR-7705, hsa-miR-4680-5p, hsa-miR-106b-5p, hsa-miR-522-3p, hsa-miR-1268b, hsa-miR-580-3p, hsa-miR-6758-5p, hsa-miR-30c-2-3p, hsa-miR-7854-3p, hsa-miR-6876-3p, hsa-miR-17-3p, hsa-miR-4681, hsa-miR-1182, hsa-miR-6747-3p, hsa-miR-98-5p, hsa-miR-149-5p, hsa-miR-508-5p, hsa-miR-508-3p, hsa-miR-489-3p, hsa-miR-6856-5p, hsa-miR-526a-5p,
hsa-miR-6866-3p, hsa-miR-152-3p, hsa-miR-320a-3p, hsa-miR-21-3p, hsa-miR-6131, hsa-miR-615-3p, hsa-miR-4699-5p, hsa-miR-3666, hsa-miR-26a-5p, hsa-miR-6513-3p, hsa-miR-4770, hsa-miR-6813-5p, hsa-miR-105-5p, hsa-miR-195-3p, hsa-miR-6869-5p, hsa-miR-5692a, hsa-miR-370-5p, hsa-miR-130b-5p, hsa-miR-3133, hsa-miR-3125, hsa-miR-2467-5p, hsa-miR-3156-3p, hsa-miR-599, hsa-miR-4791, hsa-miR-216a-5p,
hsa-miR-15b-5p, hsa-miR-4318, hsa-miR-584-5p, hsa-miR-4293, hsa-miR-29c-3p, hsa-miR-223-5p, hsa-miR-4498, hsa-miR-26b-5p, hsa-miR-494-3p, hsa-miR-6880-5p, hsa-miR-4665-5p, hsa-miR-6132, hsa-miR-497-5p, hsa-miR-6822-5p, hsa-miR-548h-3p, hsa-miR-3689b-3p, hsa-miR-4670-3p, hsa-miR-92a-2-5p, hsa-miR-6732-3p, hsa-miR-107, hsa-miR-1253, hsa-miR-6722-3p, hsa-miR-8087, hsa-miR-8075, hsa-miR-522-5p,
hsa-miR-124-3p, hsa-miR-4736, hsa-miR-7856-5p, hsa-miR-6752-3p, hsa-miR-6074, hsa-miR-7515, hsa-miR-4525, hsa-miR-3915, hsa-miR-4271, hsa-miR-6884-5p, hsa-miR-618, hsa-miR-4524b-3p, hsa-miR-4708-5p, hsa-miR-30b-3p, hsa-miR-4656, hsa-miR-205-5p, hsa-miR-125b-5p, hsa-miR-4306, hsa-miR-939-5p, hsa-miR-4644, hsa-miR-185-3p, hsa-miR-548u, hsa-miR-132-3p, hsa-miR-6799-5p, hsa-miR-638,
hsa-miR-766-3p, hsa-miR-524-5p, hsa-miR-519a-3p, hsa-miR-519c-3p, hsa-miR-3688-3p, hsa-miR-6882-5p, hsa-miR-4725-3p, hsa-miR-4793-3p, hsa-miR-1200, hsa-miR-6875-3p, hsa-miR-4441, hsa-miR-3144-3p, hsa-miR-4659a-3p, hsa-miR-548ap-3p, hsa-miR-6780a-5p, hsa-miR-4643, hsa-miR-4803, hsa-miR-381-3p, hsa-miR-429, hsa-miR-519b-5p, hsa-miR-323a-3p, hsa-miR-1304-5p, hsa-miR-8081, hsa-miR-6512-5p, hsa-miR-4272,
hsa-miR-449b-5p, hsa-miR-3662, hsa-miR-6729-3p, hsa-miR-20b-5p, hsa-miR-6827-5p, hsa-miR-149-3p, hsa-miR-548ah-3p, hsa-miR-301a-5p, hsa-miR-19a-3p, hsa-miR-3675-5p, hsa-miR-493-3p, hsa-miR-29b-3p, hsa-miR-3192-5p, hsa-miR-1268a, hsa-miR-520a-5p, hsa-miR-221-3p, hsa-miR-92a-1-5p, hsa-miR-122-5p, hsa-miR-548aq-3p, hsa-miR-186-3p, hsa-miR-548bb-3p, hsa-miR-193a-3p, hsa-miR-759, hsa-miR-19b-3p, hsa-miR-630,
hsa-miR-762, hsa-miR-514b-5p, hsa-miR-548am-3p, hsa-miR-545-3p, hsa-miR-4323, hsa-miR-103a-3p, hsa-miR-5586-3p, hsa-miR-584-3p, hsa-miR-539-3p, hsa-miR-519c-5p, hsa-miR-4666a-5p, hsa-miR-4517, hsa-let-7a-5p, hsa-miR-3191-3p, hsa-miR-3975, hsa-miR-4301, hsa-miR-548ac, hsa-miR-486-3p, hsa-miR-3127-5p, hsa-miR-5690, hsa-miR-606, hsa-miR-7-5p, hsa-miR-203b-3p, hsa-miR-3188, hsa-miR-6828-5p,
hsa-miR-718, hsa-miR-1914-5p, hsa-miR-4693-3p, hsa-miR-6818-5p, hsa-miR-6085, hsa-miR-125a-5p, hsa-miR-6744-5p, hsa-miR-7150, hsa-miR-374a-5p, hsa-miR-623, hsa-miR-302a-5p, hsa-miR-99b-3p, hsa-miR-17-5p, hsa-miR-7851-3p, hsa-miR-371b-3p, hsa-miR-7-1-3p, hsa-miR-1224-3p, hsa-miR-3135b, hsa-miR-4300, hsa-miR-5197-3p, hsa-miR-8071, hsa-miR-4741, hsa-miR-1911-3p, hsa-miR-6750-5p, hsa-miR-4465,
hsa-miR-3922-3p, hsa-miR-92b-3p, hsa-miR-346, hsa-miR-144-3p, hsa-miR-4319, hsa-miR-30a-5p, hsa-miR-3176, hsa-miR-892c-5p, hsa-miR-3165, hsa-miR-181b-5p, hsa-miR-935, hsa-miR-25-3p, hsa-miR-365a-3p, hsa-miR-30c-5p, hsa-miR-5703, hsa-miR-6133, hsa-miR-625-5p, hsa-miR-3157-3p, hsa-let-7b-5p, hsa-miR-23a-3p, hsa-miR-130a-3p, hsa-miR-5583-3p, hsa-miR-4305, hsa-miR-6883-5p, hsa-miR-182-5p,
hsa-miR-32-5p, hsa-miR-1298-5p, hsa-miR-4738-3p, hsa-miR-486-5p, hsa-miR-4445-5p, hsa-miR-6849-3p, hsa-miR-1205, hsa-miR-6504-3p, hsa-miR-939-3p, hsa-miR-214-3p, hsa-miR-4733-3p, hsa-miR-154-5p, hsa-miR-106a-3p, hsa-miR-6864-3p, hsa-miR-651-3p, hsa-miR-6790-3p, hsa-miR-142-5p, hsa-miR-4772-5p, hsa-miR-21-5p, hsa-miR-4693-5p, hsa-miR-4723-5p, hsa-miR-3646, hsa-miR-4675, hsa-miR-4635, hsa-miR-4446-3p,
hsa-miR-485-5p, hsa-miR-661, hsa-miR-4279, hsa-miR-6805-5p, hsa-miR-6836-5p, hsa-miR-1321, hsa-miR-1207-5p, hsa-miR-3175, hsa-miR-1287-5p, hsa-miR-519a-5p, hsa-miR-200a-5p, hsa-miR-219a-5p, hsa-miR-519d-3p, hsa-miR-548as-3p, hsa-miR-6129, hsa-miR-129-1-3p, hsa-miR-378a-5p, hsa-miR-525-5p, hsa-miR-593-5p, hsa-miR-6766-3p, hsa-miR-3928-5p, hsa-miR-100-5p, hsa-miR-185-5p, hsa-miR-5591-5p, hsa-miR-5010-5p,
hsa-miR-9500, hsa-miR-3158-5p, hsa-miR-30c-1-3p, hsa-miR-770-5p, hsa-miR-593-3p, hsa-miR-8055, hsa-miR-6812-3p, hsa-miR-5684, hsa-miR-5187-5p, hsa-let-7e-5p, hsa-miR-484, hsa-miR-1-3p, hsa-miR-20a-3p, hsa-miR-16-5p, hsa-miR-512-5p, hsa-miR-34a-5p, hsa-miR-125a-3p, hsa-miR-642a-3p, hsa-miR-192-5p, hsa-let-7i-5p, hsa-miR-200c-3p, hsa-miR-6732-5p, hsa-miR-889-3p, hsa-miR-640, hsa-miR-6878-5p,
hsa-miR-4662a-5p, hsa-miR-7152-3p, hsa-miR-920, hsa-miR-619-3p, hsa-miR-101-3p, hsa-miR-26a-1-3p, hsa-miR-129-2-3p, hsa-miR-548j-3p, hsa-miR-1973, hsa-miR-6826-5p, hsa-miR-4779, hsa-miR-8085, hsa-miR-5584-3p, hsa-miR-4695-3p, hsa-miR-6728-5p, hsa-miR-1267, hsa-miR-4270, hsa-miR-302a-3p, hsa-miR-3187-5p, hsa-miR-6512-3p, hsa-miR-1236-5p, hsa-miR-6791-5p, hsa-miR-6842-3p, hsa-miR-6825-5p, hsa-miR-582-5p,
hsa-miR-624-5p, hsa-miR-142-3p, hsa-miR-4492, hsa-miR-345-3p, hsa-miR-6507-3p, hsa-miR-301b-3p, hsa-miR-585-3p, hsa-miR-5186, hsa-miR-3665, hsa-miR-769-5p, hsa-miR-940, hsa-miR-4328, hsa-miR-1297, hsa-miR-190a-3p, hsa-miR-224-3p, hsa-miR-18b-5p, hsa-miR-181a-5p, hsa-miR-6829-3p, hsa-miR-574-5p, hsa-miR-5189-5p, hsa-miR-6793-3p, hsa-miR-4777-5p, hsa-miR-6794-5p, hsa-miR-6780b-3p, hsa-miR-4694-3p,
hsa-miR-4283, hsa-miR-4292, hsa-miR-18a-3p, hsa-miR-215-5p, hsa-miR-211-5p, hsa-miR-1273h-5p, hsa-miR-4476
